# UBL5

Organism: Homo sapiens
Source: miEAA, miRTarBase mature

microRNAs (45):
hsa-miR-1185-5p, hsa-miR-1255a, hsa-miR-1255b-5p, hsa-miR-1275, hsa-miR-18a-5p, hsa-miR-2392, hsa-miR-30c-1-3p, hsa-miR-30c-2-3p, hsa-miR-3125, hsa-miR-3151-5p, hsa-miR-324-5p, hsa-miR-3605-5p, hsa-miR-3679-5p, hsa-miR-3916, hsa-miR-4320, hsa-miR-4447, hsa-miR-4472, hsa-miR-4525, hsa-miR-4665-5p, hsa-miR-4700-5p, hsa-miR-4723-5p, hsa-miR-4781-5p, hsa-miR-486-3p, hsa-miR-491-5p, hsa-miR-5010-5p,
hsa-miR-5090, hsa-miR-5187-5p, hsa-miR-5698, hsa-miR-625-5p, hsa-miR-6721-5p, hsa-miR-6731-5p, hsa-miR-6742-5p, hsa-miR-6775-5p, hsa-miR-6788-5p, hsa-miR-6796-5p, hsa-miR-6859-5p, hsa-miR-6870-3p, hsa-miR-6870-5p, hsa-miR-6871-5p, hsa-miR-6878-5p, hsa-miR-7111-5p, hsa-miR-744-5p, hsa-miR-8085, hsa-miR-873-5p, hsa-miR-877-5p
